Conus radiatus: curated Gene Ontology annotations
Source: UniProt-GOA
Evidence codes: EXP inferred from experiment; IDA direct assay

extracellular region (cellular component, GO:0005576)
- P0C1W3 (Alpha-conotoxin RVIIIA): located in, EXP PMID:15910004
- P58990 (Conophysin-R): located in, EXP PMID:12076643
- P0CG45 (Kappa-conotoxin RIIIJ): located in, EXP PMID:20220134
- P58786 (Contryphan-R): located in, EXP PMID:8910408; located in, EXP PMID:9033387
- P58806 (Conantokin-R): located in, EXP PMID:10604979

potassium channel inhibitor activity (molecular function, GO:0019870)
- P0CG45: enables, IDA PMID:20220134
